oxytocin receptor activity
Canis lupus familiaris, Gene Ontology annotations

Combining with oxytocin to initiate a change in cell activity.

Identifier: GO:0004990
Parent terms: is a G protein-coupled peptide receptor activity
Aspect: molecular function
Evidence codes: IBA biological aspect of ancestor; IEA electronic annotation

Genes annotated directly (1):
- OXTR (oxytocin receptor): enables, IEA; IBA
